Gene list: dio1
Species: Homo sapiens
Database: Harmonizome dataset GeneRIF Biological Term Annotations
Description: deiodinase, iodothyronine, type I. The protein encoded by this gene is a thiol-requiring propylthiouracil-sensitive oxidoreductase. It activates thyroid hormone by converting the prohormone thyroxine (T4) by outer ring deiodination (ORD) to bioactive 3,3',5-triiodothyronine (T3). It also degrades both hormones by inner ring deiodination (IRD). Alternative splicing results in multiple transcript variants encoding different isoforms. Some, but not all, isoforms contain a selenocysteine (Sec) residue encoded by the UGA codon, which normally signals translation termination. The 3' UTR of Sec-containing genes have a common stem-loop structure, the sec insertion sequence (SECIS), which is necessary for the recognition of UGA as a Sec codon rather than as a stop signal. Additional transcript variants have been described but are not supported by experimental evidence. [provided by RefSeq, Jul 2008] (NCBI Entrez Gene Database, 1733)
Set type: biological term
Association: gene-biological term associations from literature-supported statements describing functions of genes
Measurement: association by literature curation

Genes (11):
BCL2L1 CASP3 DIDO1 DIO1 DIO2 FOXA1 FOXA2 GATA4 HNF4A KLF9 SRSF1
